# benzoyl-CoA metabolic process

Organism: Sus scrofa
Source: Gene Ontology annotations
Aspect: biological process
Evidence codes: IEA electronic annotation

The chemical reactions and pathways involving benzoyl-CoA.

Genes annotated directly (1):
- LOC100518109 (glycine N-acyltransferase): involved in, IEA

Identifier: GO:1901787
Synonyms: benzoyl-CoA metabolism
Parent terms: is a acyl-CoA metabolic process
